Organism: Homo sapiens
Source: GTRD 20.06
Method: at least one ChIP-seq meta-cluster of the factor in the promoter, -1000 to +100 bp from the transcription start site

Bound genes (37):
- COX16 (cytochrome c oxidase assembly factor COX16)
- RMP24P1 (RMP24 pseudogene 1)
- ENSG00000239332
- SRGAP1 (SLIT-ROBO Rho GTPase activating protein 1)
- OSBPL9 (oxysterol binding protein like 9)
- CLCN5 (Cl-/H+ antiporter 5)
- PFKM (phosphofructokinase, muscle)
- Y_RNA
- E2F2 (E2F transcription factor 2)
- STAT6 (signal transducer and activator of transcription 6)
- ZNF561-AS1 (ZNF561 antisense RNA 1)
- ENSG00000236604
- LINC01251
- AC026316.2
- ERICH1 (glutamate rich 1)
- UAP1 (UDP-N-acetylglucosamine pyrophosphorylase 1)
- AL512357.1
- ENSG00000225760
- SNX16 (sorting nexin 16)
- RPL7AP70 (ribosomal protein L7a pseudogene 70)
- ENSG00000126861
- ENSG00000228956
- ENSG00000253676
- ZNF567 (zinc finger protein 567)
- Metazoa_SRP
- MPPE1 (metallophosphoesterase 1)
- UHRF1 (ubiquitin like with PHD and ring finger domains 1)
- OSMR (oncostatin M receptor)
- ENSG00000279030
- GSTO1 (glutathione S-transferase omega 1)
- NAXD-AS1 (NAXD antisense RNA 1)
- OTOS (otospiralin)
- CCL8 (C-C motif chemokine ligand 8)
- ENSG00000234964
- ZNF45 (zinc finger protein 45)
- BBC3 (BCL2 binding component 3)
- WWP2 (WW domain containing E3 ubiquitin protein ligase 2)

Factor: ZNF26 (zinc finger protein 26)
